Organism: Homo sapiens
Source: Enrichr library PFOCR Pathways 2023
Set type: genes read from a pathway figure of a published paper
Resource: https://pfocr.wikipathways.org/

Genes (19):
ACTB, ALK, ATM, BRCA1, BRCC3, EGF, FGF10, FGF8, FLNA, FN1, FOXO1, GNAI2, GNAS, RHOA, SSH2, TGFBR1, TRIM28, TTN, VIM

Set: PMC6890664 F4
Study: PMC6890664
